Gene set: NCI-H720
Species: Homo sapiens
Database: Harmonizome dataset COSMIC Cell Line Gene Mutation Profiles
Description: disease: atypical carcinoid (Cell Line Ontology, CLO_0008110)
Set type: cell line
Association: gene-cell line associations by mutation of gene in cell line
Measurement: gene mutation by data aggregation

Genes (535):
KRT39, FBXO47, PHC1P1, SDR42E2, COL9A3, VPS13A, ZPBP, MAST4, ZNF517, SEC16A, SLC10A2, SETX, OR52M1, PRR23A, OPN4, DMXL2, MAGEC3, ADAMTSL2, SFMBT2, CCP110, SERPINB4, ZNF521, TTN, PGD, NOTCH3,
ADGRG7, LTBP1, PDE3B, NBPF10, PDE11A, SMARCA4, LYPLA1, PTPRF, NSUN3, GOLGB1, RPS4XP21, RS1, OTOG, TRIM66, SMOC1, ADCY7, ANKRD18B, GALNT6, DNM3, MUC5B, SLC7A6, UBASH3B, STX5, ZSCAN29, CEP89,
AP2A1, AADACL2, SPIDR, MANEAL, RUFY2, TSC2, DMBT1, TTC31, BRINP3, ENTPD7, MFSD2B, COL4A1, LYNX1, GRIA4, APLP2, HOXA3, PSME4, MUC3A, TP53, ZNF385B, CCSER2, MUC16, PLAA, SFRP4, ARFGEF3,
GABRG1, GUCA1A, SPEF2, FMN2, USH2A, OR51F1, PIEZO2, MYH4, PGA5, MAG, NWD2, HEATR5A, RHOC, GAS2L3, ARHGAP29, STXBP4, PDE6B, GRAMD4, AOC3, EIF3A, FLG2, LDHC, STAT5B, CDH9, USH1G,
ZNF585B, HYDIN, TRIM51, RASSF6, TRAPPC2L, CRKL, AKAP9, TSPAN19, E2F3, OR2L2, ATP2C2, SIDT2, F13B, MICAL2, ZNF716, SPAG6, ARHGAP25, ADGRG1, SBNO2, OGFR, CEMIP, OR4A16, CACNG1, CCDC30, MED1,
DIRAS1, CLEC6A, ZNF81, VIL1, FMNL3, THBS3, CTCFL, OAZ3, IFT57, LRRK2, PICK1, LRRIQ1, PODXL2, ANPEP, TLE6, SVEP1, FAM185A, KRTAP10-6, TLL1, RAD51AP2, SMPD3, PRPH, CR2, BIRC6, TDO2,
TMED6, COL1A2, CAPN12, TSLIG1, CD163L1, SPMAP2, ZNF165, ARNT, GK2, SLC25A16, ALG2, AASDH, PRMT6, WWC1, SYT16, CCNA1, AMIGO2, HCFC1, MUC5AC, OPLAH, ASB4, FER1L5, H3C10, PPP1R26, SGSM1,
CXCR1, TRIM62, BCAM, MX2, ITSN1, MAGEC1, MUTYH, OR2T6, TNFRSF1B, FAM135B, PTCH1, ADCK2, ADAM12, MICAL3, KDR, WTIP, IQGAP1, CCDC110, GRIP1, ESYT2, CDH4, OR5M9, CEP112, ZNF479, ACTRT1,
PLXNA4, OVOL2, ILDR1, DHODH, GRIK1, TEKT2, ZNF812P, DAXX, HIVEP2, RGL1, PI4KB, ANKRD36C, PDE1C, SHLD2, ZNG1F, ARHGAP39, PPP1R15A, DLC1, MUC4, DSP, WDFY3, VPS8, TVP23C, UBE2R2, FRAS1,
NEU4, BRD3, KDM2A, SUPT20H, PRRC2A, HSPG2, DNAH17, ITGA11, TTC27, NUP155, OBSCN, ATAD1, ABHD17C, DNAH8, TAOK3, RSBN1L, ETNK1, MATK, BIRC3, GHSR, FSHR, HECW2, PAPPA, MCC, SPTBN4,
COL6A5, FGFR4, BLTP3B, PITPNM2, ZNF845, PLPPR2, UBFD1, GPC1, PAQR9, TBC1D4, ZC3H12C, ATAD2, CDKL4, FHIP2B, TEX261, TSPYL6, NTSR2, DHRS4, BCL6B, EPHA2, TLE5, DCBLD1, PCDHA6, OC90, OR8J3,
RYR2, SIGLEC15, UCP1, PREB, MSR1, IQSEC3, PRKAG3, ELOA, TMEM132C, CRB1, STON1, MED13, WDR33, FAT4, MGAM, SEPTIN1, PCDH18, PTPRR, DDX51, MSTN, GTF2F1, MIS18BP1, EXPH5, NDUFV2, ATP13A1,
DDX23, ZBTB37, SCN2A, PSORS1C1, MUC2, ZFPM2, FBXW8, KIF26B, TANC2, DOCK2, SSRP1, PHGDH, CASR, CACNA1E, CDH11, MYO18A, ZNF782, TLE1, LRP1B, AGT, PSKH2, ME1, ART3, CA10, PCDHB13,
OR2C3, TENM2, OR10G7, MYH2, BRCA1, KHDRBS2, SGMS1, SOCS4, NEK9, KMT2C, GAS2L2, IL15RA, OR51B5, ASIC2, OR10J1, IL1RAPL1, USP28, SPEG, RTL9, OTOF, ARHGAP17, HIPK4, UNC45B, PGA4, ARAP1,
FUT1, SAFB, ZNF229, OR6C65, CACNA2D4, SDK2, GSN, CPB1, PLPPR1, DENND1A, CHRD, TNFRSF8, ZNF585A, SOCS6, ZNF44, TPH1, HMGCLL1, LRGUK, FBXO30, B3GAT1, OR4C11, VWA2, IKBKG, TRMT112, CREB3L4,
GLI3, CACNA1S, ADA2, PPEF2, THAP12, ZNF518A, MYLK, ANO5, DNAH10, RAB44, CD207, AHNAK2, E2F1, COL3A1, ZNF729, ANKS1A, FGD4, STK38L, OLFML1, SAFB2, EBF2, SYBU, ABCA13, SLCO2A1, PFDN5,
TRPM3, WDR86, LPXN, ARB2A, ZNF565, PAPPA2, CGN, LAMB4, DZIP3, TRPS1, PALB2, ANKRD12, XRRA1, MOSPD3, DUSP5, OR1L4, DGKD, PLEKHH2, PXDNL, MKI67, CSMD3, PAPSS2, GABRA2, STON1-GTF2A1L, SEMA3A,
SP4, NWD1, RNF43, CAPN6, ZNF285, POM121, STK31, CCDC15, HRH2, MAK, VGLL3, PRPF40A, MDC1, FRMPD4, AFP, PIM2, SETD1A, PARM1, VPS13D, LAMA5, CHD1L, PFKFB2, MYL1, PKHD1L1, KASH5,
FBXO11, COL17A1, ITGA8, COPS5, CDH22, KCNE2, PAXBP1, TMBIM1, CEP126, LIFR, TIA1, TXNRD2, DYNC2I1, OR51G1, MYBPC2, PLA2G4D, RB1, NUDT17, LSR, MPHOSPH10, TNFRSF25, MRPL11, ACO1, ERLEC1, H3C7,
NFS1, ALDH1A3, OR52J3, SDF4, HHIPL1, CYP11B1, PRKDC, NUTM2F, TG, MED9, SYCP1, TBX4, MUC3B, MRPL15, UTS2, DHX36, KY, TMEM150B, HELB, FLG, WDR24, TGFBR3, EIF4G2, SMYD1, DAAM2,
TNNI3K, HNRNPCL1, ABCB4, ACAP3, SLITRK6, NOC3L, GAD2, BAIAP2L2, EPHA4, FUT5, ZC3H11A, ANKRD40, COL4A2, FZD10, CROCC, ADGRA2, LRRC43, CNOT12, PLCG2, CLEC2D, TRIM58, GSTM2, GTF2E1, CCT8, ARHGAP45,
THEMIS, OMD, PDE4DIP, CAPRIN2, KCNH8, ATG2B, ZNF556, TMC3, KIF25, PNMA8B
